endoplasmic reticulum localization variant
Caenorhabditis elegans, WormBase phenotype annotations

Any variation in the subcellular localization of the endoplasmic reticulum compared to control. The endoplasmic reticulum (ER) is an irregular network of membranes, that exists in the cytoplasm, and forms a complex meshwork of tubular channels. The ER has two forms, rough (or granular), with ribosomes adhering to the outer surface, and smooth (with no ribosomes attached).

Identifier: WBPhenotype:0002101
Parent terms: is a cell component localization variant

Genes whose perturbation gives this phenotype (5):
- lpin-1 (LNS2/PITP domain-containing protein): (RNAi) WBPaper00041129
- hpo-34 (Protein kinase domain-containing protein;ZM domain-containing protein): (RNAi) WBPaper00041129
- F25H2.4 (MPN domain-containing protein): (RNAi) WBPaper00041129
- F49C12.12 (DUF1648 domain-containing protein;Ribonuclease kappa): (RNAi) WBPaper00041129
- ifo-1 (Intermediate Filament Organize): (RNAi) WBPaper00041129
